Transcription factor: nob-1 (Homeobox protein nob-1)
Species: Caenorhabditis elegans
Database: TransmiR v3, literature

Regulated microRNAs, direction not stated (1):
- cel-mir-57: feedback loop; PMID 20824072
